negative regulation of protein metabolic process
Gallus gallus, Gene Ontology annotations

Any process that stops, prevents, or reduces the frequency, rate or extent of chemical reactions and pathways involving a protein.

Identifier: GO:0051248
Synonyms: down regulation of cellular protein metabolic process; down regulation of protein metabolic process; down-regulation of cellular protein metabolic process; down-regulation of protein metabolic process; downregulation of cellular protein metabolic process; downregulation of protein metabolic process
Parent terms: is a negative regulation of macromolecule metabolic process; is a regulation of protein metabolic process
Regulates: negatively regulates protein metabolic process
Child terms with annotated genes: negative regulation of translation (77); negative regulation of protein modification process (48); negative regulation of hepatocyte growth factor production (1); negative regulation of protein catabolic process (57); negative regulation of proteolysis (18); negative regulation of hemoglobin biosynthetic process (1); negative regulation of lipoprotein metabolic process (2); negative regulation of amyloid precursor protein catabolic process (8); negative regulation of glycoprotein metabolic process (9); negative regulation of protein maturation (6); negative regulation of amyloid fibril formation (6)
Aspect: biological process
Evidence codes: IEA electronic annotation

Genes annotated directly (1):
- EDNRB (endothelin receptor type B): involved in, IEA

Further genes annotated to more specific terms (211):
A0A8V0XYT9, ACOT8, ADAM10, AGO1, AGO2, AGO3, AGO4, AIDA, ALKBH3, AQP11, AZIN1, BACE2, BAG2, BAG5, BIN1, C8orf88, CALR, CAPN3, CAV1, CDK5RAP3, CELF2, CEP63, CEP78, CHAC1, CHP1,
CLU, CNOT1, CNOT10, CPEB1, CPEB2, CPEB3, CPEB4, CRTAP, CRYAB, CSNK2A2, CSTA, CTNNB1, CTSA, CTSZ, CYFIP1, DAB2IP, DAP, DAPK1, DCUN1D3, DDRGK1, DDX6, DHX36, DNAJA1, DNAJC3, EGFR,
EIF2AK1, EIF2AK2, EIF2AK3, EIF2AK4, EIF2S1, EIF4E2, EIF4EBP1, EIF4EBP2, EIF4ENIF1, EIF4G1, EIF6, EPRS, FLCN, FMR1, FRY, FURIN, FXR1, GAPDH, GAS1, GDPD5, GGA3, GIGYF2, GIPC1, GLTSCR2, GN3L,
GRB7, HABP4, HDAC8, HELZ, HIPK2, HSF2, HSP90AB1, HSPB1, IGF1, IGF2BP1, IGFBP5, IL10, INHBB, IREB2, ITGAV, ITGB3, ITM2A, ITM2B, ITM2C, IVNS1ABP, KAT2A, KAT2B, KLHL40, KNG1, LARP1,
LIMD1, LIN28A, LOC101749502, LOC121107545, LRRK2, LSM14A, MAD2L1, MAD2L2, MALSU1, MAP1A, MESDC2, MINAR1, MMP2, N4BP1, NANOS1, NANOS3, NELL1, NMNAT2, NOS2, NQO1, NR1H3, NXN, OGT, OPHN1, P3H1,
P83145, PAIP2B, PARK7, PARP16, PATL1, PATL2, PCIF1, PDCD4, PFDN4, PFDN5, PFDN6, PHF20L1, PIAS3, PINX1, PLAT, PRKCE, PRMT3, PSEN1, PSME3IP1, PTK2, PTPN3, PTPRJ, PTX3, PURA, PUS7,
QKI, RACK1, RBM24, RIC1, RIDA, RILP, RNASE6, RNF139, RPL23, RPL5, RPS7, RTN1, SAMD4A, SENP2, SERBP1, SERPINE2, SERPINF2, SESN2, SF3B3, SH3RF2, SHMT1, SIRT2, SORL1, SPOPL, SPRY2,
SQSTM1, SRP9, STYX, SVBP, TAF9, THBS1, THY1, TIMP2, TIMP3, TIMP4, TLK2, TNFAIP3, TNRC6A, TPR, TRIM71, TTC36, TYMS, UBXN2A, UFL1, UFSP2, UNK, USP14, USP25, USP38, USP4,
USP5, USP8, VPS35, WAC, WDR20, WNK1, WTIP, YBX1, ZAR1, ZAR1L, ZFP36L2
